GO term: microtubule nucleation by interphase microtubule organizing center
Species: Homo sapiens
Database: Gene Ontology annotations
Description: The 'de novo' formation of a microtubule by the interphase microtubule organizing center during interphase, the stage of cell cycle between successive rounds of chromosome segregation.
Identifier: GO:0051415
Synonyms: IMTOC-mediated microtubule nucleation during interphase; interphase microtubule nucleation by interphase microtubule organising centre; interphase microtubule nucleation by interphase microtubule organizing center; interphase microtubule organizing center-mediated microtubule nucleation during interphase; microtubule nucleation during interphase by IMTOC; microtubule nucleation during interphase by interphase microtubule organizing center
Parent terms: is a microtubule nucleation by microtubule organizing center
Aspect: biological process
Evidence codes: IBA biological aspect of ancestor

Genes annotated directly (1):
- MZT1 (mitotic spindle organizing protein 1): involved in, IBA
